Organism: Homo sapiens
Source: ChEA3 tissue library, fibroblast
Content: genes co-expressed with the factor in samples of this tissue

Co-expressed genes (300):
SH3D19, SNX9, RPS6KA2, SEMA3C, TGFBR3, CRLF1, MEDAG, PCOLCE2, AHR, EFEMP1, CDON, HSPB7, PDE1A, MYO1E, LRRN4CL, FYN, LHFPL2, CLEC3B, PLPP3, AKR1C3, ESYT2, PRUNE2, ACE, NFIX, CYP1B1,
MEOX2, ARHGAP21, SNED1, CHI3L1, LRRC32, PTX3, ARHGAP35, THBS2, PSD3, IL1R1, LSP1, SHISAL1, CCDC80, EMILIN2, NPR3, SACK1A, KCNS2, JAK1, XG, FBN1, SPAG9, ECM2, SLIT3, TRAK1, ABL1,
CRYAB, VGLL3, EBF2, PTGIS, ANGPTL5, SMOC2, NTN1, CA12, CYBRD1, STS, ADRA2C, EBF1, TBX18, AHNAK2, ST6GALNAC6, CREG1, OLFML1, EPDR1, SNX33, DIRAS1, MAN1A1, MTURN, SETD7, TRIM8, FAM20B,
PRRX1, CLMP, NUMBL, KANK2, NR3C1, VSTM4, PDZRN3, AKR1C2, PPL, NFIB, ZNF395, VEGFB, TGFBR2, ISLR, NDRG1, CD68, SRPX, SASH1, ZCCHC24, MFAP5, PLXNA4, SYNE3, MTSS2, VCAN, PAM,
TAFA5, ABCA8, PDGFRA, KIF13A, SH3PXD2B, MXRA7, HTRA1, KCNJ12, IQSEC1, IL13RA2, GREM2, ADAMTS2, PCDHGA12, GAS1, DOK5, C1RL, WIPF1, LAMA4, SPATA20P1, PLEKHM2, SPECC1L, MTND1P15, KCNK2, ANGPTL2, CSF1,
MYOC, COLEC12, ZNF358, WBP1L, EHBP1, TBC1D2B, LOXL1, FBLN2, TBX20, SPOCK1, C3, PDGFRB, EVC, RANBP9, CALHM2, CYTH3, TNS2, VIT, RAPGEF1, PNMA8B, STAT6, COL6A6, NFASC, ZBTB47, METRNL,
C1QTNF1, ATP8B2, RASSF8, GPR68, MAPK3, ACR, ADAMTSL1, RECK, MARF1, EPHX1, GDF5, FOSL2, SMARCA2, EMP1, SWAP70, TNXB, CELF2, COL6A1, PARD3B, OLFML2B, BMPER, DCAF6, RAD23B, RP11-648L3.1, PTGFR,
AC226119.4, STAT5A, OR7E22P, APOL3, ZBTB4, ABCA6, NATD1, KCND3, H6PD, CXCL12, CTDSP1, FBLN7, KLF13, SVIL, NDNF, SYNC, TNFSF12, HAND2, RIN3, GPC6, FKBP9, RXRA, C1orf21, CCNY, SBSN,
SKI, CHST15, MAP3K3, AHNAK, C1R, HMOX1, PCDHGC3, S100A4, PLSCR4, TIMP2, HSPG2, YPEL2, ANKIB1, SERPING1, AKR1C1, C6orf89, CARD6, BACE1, IGFBP3, KCTD12, PRDM2, ADD3, MXRA5, GBE1, GALNT15,
FLRT2, TMEM119, CTDSP2, HSPB6, IRX1, TK2, PEAK1, TBC1D5, ADCY3, TSKS, DDR2, TRH, CTSO, GCNT1, ERG, MYRIP, PLXNC1, FBXL7, TNS1, HHIPL1, LAMA2, PLPP7, PLLP, PLA2G4A, CEMIP,
BUD13P1, EPS8, GASK1B, OR1L3, PODN, SAP30L, APLP2, SIK3, RABGAP1, LYNX1, MAP4K4, FNBP1, HECW2, CFB, RP11-240G22.1, CDC14B, LRRK2, SCARB2, CD109, DAB2, ST8SIA2, PLXND1, IDS, PCDHGB7, ACVRL1,
ARNT, MAP3K2, ABR, ASAP3, MMP2, FN1, MEF2A, ADAMTSL4, CERCAM, RAB23, FZD1, ANTXR2, CUEDC1, ALDH1L2, GLIS2, PROS1, MARCHF8, PNRC1, MAMLD1, SLC22A23, THBS4, ANK2, CEBPD, MYO1B, FAM20C

Transcription factor: EBF3 (EBF transcription factor 3)
